Organism: Xenopus laevis
Source: Gene Ontology annotations
Aspect: molecular function
Evidence codes: ISS sequence or structural similarity

Genes annotated directly (1):
- samhd1.L (SAM domain and HD domain 1 L homeolog): enables, ISS

GO term: dGTP binding
Binding to dGTP, deoxyguanosine triphosphate.
Identifier: GO:0032567
Parent terms: is a guanyl deoxyribonucleotide binding; is a anion binding
